microRNA family: miR-2a-2/2c
Species: Drosophila melanogaster
Database: TargetScan Fly 7.2
Method: predicted from conserved seed matches in 3' UTRs; 8mer sites are usually the strongest, then 7mer-m8 and 7mer-A1

Predicted targets whose best site is 7mer-a1 (81):
- SKIP (Shal K[+] channel interacting protein)
- LpR2 (Lipophorin receptor 2)
- Elba2 (Early boundary activity 2)
- upd3 (unpaired 3)
- pbl (pebble)
- Clk (Clock)
- hth (homothorax)
- CG9717 (uncharacterized protein)
- Socs16D (Suppressor of Cytokine Signaling at 16D)
- CG8001 (uncharacterized protein)
- cpx (complexin)
- jim (jim)
- CG2201 (uncharacterized protein)
- Ptpmeg2 (Protein tyrosine phosphatase Meg2)
- GCS1 (Glucosidase 1)
- CG15312 (uncharacterized protein)
- CG13437 (uncharacterized protein)
- CG30389 (uncharacterized protein)
- Nipsnap (nipsnap)
- corto (corto)
- GlyT (Glycine transporter)
- CG14933 (uncharacterized protein)
- CG43066 (uncharacterized protein)
- HemK1 (HemK methyltransferase 1)
- rhea (rhea)
- CG4025 (uncharacterized protein)
- CG5087 (uncharacterized protein)
- CG12128 (uncharacterized protein)
- anchor (anchor)
- CG1636 (uncharacterized protein)
- Bcat (Branched chain amino acid transaminase)
- Dd (Dullard)
- CG46310 (uncharacterized protein)
- sau (sauron)
- CG42366 (uncharacterized protein)
- dpn (deadpan)
- Dr (Drop)
- E(bx) (Enhancer of bithorax)
- dpr11 (defective proboscis extension response 11)
- msl-2 (male-specific lethal 2)
- shn (schnurri)
- RNaseZ (Ribonuclease Z)
- CG3588 (uncharacterized protein)
- CG46307 (uncharacterized protein)
- CG13398 (uncharacterized protein)
- pes (peste)
- Tis11 (Tis11 zinc finger protein)
- Tmem18 (Transmembrane protein 18)
- Setd3 (SET domain containing 3)
- Tsp26A (Tetraspanin 26A)
- CG32085 (uncharacterized protein)
- GLaz (Glial Lazarillo)
- CG32204 (uncharacterized protein)
- Sik3 (Salt-inducible kinase 3)
- slim (scruin like at the midline)
- PIP4K (Phosphatidylinositol 5-phosphate 4-kinase)
- Fur2 (Furin 2)
- CG31259 (uncharacterized protein)
- CG3277 (uncharacterized protein)
- Oatp30B (Organic anion transporting polypeptide 30B)
- CG7720 (uncharacterized protein)
- brp (bruchpilot)
- Tsp97E (Tetraspanin 97E)
- tyf (twenty-four)
- CG13766 (uncharacterized protein)
- CG32091 (uncharacterized protein)
- Slh (SLY-1 homologous)
- comm2 (comm2)
- CG42700 (uncharacterized protein)
- CG44422 (uncharacterized protein)
- CG14989 (uncharacterized protein)
- unc-119 (unc-119)
- DnaJ-H (DnaJ homolog)
- CG44098 (uncharacterized protein)
- Atf3 (Activating transcription factor 3)
- mura (murashka)
- sima (similar)
- milt (milton)
- CG4911 (uncharacterized protein)
- Irk1 (Inwardly rectifying potassium channel 1)
- CG43373 (uncharacterized protein)

Predicted targets whose best site is 7mer-m8 (37):
CG6106, amon, bru1, smal, dsx, hlk, Fs(2)Ket, B9d2, wtrw, Pdk, CG5292, por, CG10734, CG9855, CG32206, CG12773, Usp10, CG13653, CG43760, EloA, CG14459, ATP8B, CG31262, VGlut, HDAC4,
Efa6, DIP-eta, Rgk2, tai, Rack1, Mkp3, CG31465, Egfrap, NimC4, AMPKalpha, jp, roq

Predicted targets whose best site is 8mer (28):
CG5262, CG10663, EcR, Octalpha2R, MsR2, CG15572, Cyp6t3, mamo, Ggt-1, CG2865, CG12054, CG32647, Mvl, hbs, CG16890, Rab3-GEF, CASK, bru3, CG32121, NfI, CG43732, MsR1, CG4269, CG42340, ago,
GatC, Ppt2, CG33298
